Organism: Mus musculus
Source: miEAA, GO Annotations indirect mature

microRNAs (9):
mmu-miR-1967 mmu-miR-136-5p mmu-miR-709 mmu-miR-298-5p mmu-miR-26a-5p mmu-miR-804 mmu-miR-190a-5p mmu-miR-17-5p mmu-miR-301b-3p

microRNA set: Gemini of coiled bodies (GO:0097504)
